X-linked Emery-Dreifuss muscular dystrophy 6
Homo sapiens, Alliance of Genome Resources disease annotations

An Emery-Dreifuss muscular dystrophy that has material basis in an X-linked recessive mutation of the FHL1 gene on chromosome Xq26.3.

Identifier: DOID:0070251
Synonyms: EDMD6; Emery-Dreifuss muscular dystrophy 6; X-Linked Myopathy with Postural Muscle Atrophy; XMPMA
Parent terms: is a X-linked recessive disease; is a Emery-Dreifuss muscular dystrophy
Evidence codes: IAGP association of genotype and phenotype

Associated genes (1):
- FHL1 (four and a half LIM domains 1): implicated, IAGP
